S-adenosyl-L-methionine transmembrane transporter activity
Schizosaccharomyces pombe, Gene Ontology annotations

Enables the transfer of S-adenosylmethionine from one side of a membrane to the other. S-adenosylmethionine is S-(5'-adenosyl)-L-methionine, an important intermediate in one-carbon metabolism.

Identifier: GO:0000095
Synonyms: S-adenosyl methionine permease activity; S-adenosyl methionine transporter activity; S-adenosylmethionine permease activity; S-adenosylmethionine transmembrane transporter activity; SAM transmembrane transporter activity
Parent terms: is a sulfur compound transmembrane transporter activity
Child terms with annotated genes: S-adenosyl-L-methionine:S-adenosyl-L-homocysteine antiporter activity (2)
Aspect: molecular function
Evidence codes: IBA biological aspect of ancestor

Genes annotated directly (2):
- pet801 (mitochondrial carrier, S-adenosylmethionine): enables, IBA
- pet802 (S-adenosylmethionine transporter): enables, IBA
